# adrenal cortex disease

Organism: Homo sapiens
Source: Alliance of Genome Resources disease annotations
Evidence codes: IAGP association of genotype and phenotype

An adrenal gland disease that is located in the adrenal cortex.

Associated genes (1):
- TP53 (tumor protein p53): implicated, IAGP PMID:28387921

Further genes annotated to more specific terms (33):
- HSD11B2 (hydroxysteroid 11-beta dehydrogenase 2)
- PRKAR1A (protein kinase cAMP-dependent type I regulatory subunit alpha)
- KDM1A (lysine demethylase 1A)
- PRKACA (protein kinase cAMP-activated catalytic subunit alpha)
- NR3C1 (nuclear receptor subfamily 3 group C member 1)
- SERPINA1 (serpin family A member 1)
- CYP11B1 (cytochrome P450 family 11 subfamily B member 1)
- PDE8B (phosphodiesterase 8B)
- KCNJ1 (potassium inwardly rectifying channel subfamily J member 1)
- CACNA1H (calcium voltage-gated channel subunit alpha1 H)
- AVPR1B (arginine vasopressin receptor 1B)
- GABRA6 (gamma-aminobutyric acid type A receptor subunit alpha6)
- ARMC5 (armadillo repeat containing 5)
- GNAS (GNAS complex locus)
- CRH (corticotropin releasing hormone)
- CYP11B2 (cytochrome P450 family 11 subfamily B member 2)
- CLCNKB (chloride voltage-gated channel Kb)
- REN (renin)
- NR0B1 (nuclear receptor subfamily 0 group B member 1)
- KCNJ5 (potassium inwardly rectifying channel subfamily J member 5)
- HLA-DQB1 (major histocompatibility complex, class II, DQ beta 1)
- CYBB (cytochrome b-245 beta chain)
- SLC12A1 (solute carrier family 12 member 1)
- PDE11A (phosphodiesterase 11A)
- CLCN2 (chloride voltage-gated channel 2)
- CLCNKA (chloride voltage-gated channel Ka)
- MAGED2 (MAGE family member D2)
- PTPN22 (protein tyrosine phosphatase non-receptor type 22)
- CLEC16A (C-type lectin domain containing 16A)
- BSND (barttin CLCNK type accessory subunit beta)
- DRD2 (dopamine receptor D2)
- CIITA (class II major histocompatibility complex transactivator)
- HLA-DRB1 (major histocompatibility complex, class II, DR beta 1)

Identifier: DOID:3952
Synonyms: adrenal cortex diseases
Parent terms: is a adrenal gland disease
Child terms with annotated genes: primary pigmented nodular adrenocortical disease (4); adrenal cortical hypofunction (6); adrenal gland hyperfunction (24); Adrenal Cortex Neoplasms (4)
